microRNA set: GGUGCUG
Species: Mus musculus
Database: miEAA, miRBase Seed family mature

microRNAs (1):
mmu-miR-667-5p
